Organism: Homo sapiens
Source: ChEA3 tissue library, liver
Content: genes co-expressed with the factor in samples of this tissue

Co-expressed genes (300):
SLC26A2, CDX1, HOXD13, SOSTDC1, HPCAL4, MMP16, TRPM6, HOXD12, COL11A1, ZNF536, MALRD1, ISL1, CILP, CPA2, OSR2, WASF1P1, FAT4, EGFL6, ADGRL3, BTNL3, PRKG2, MAB21L1, CCND2, GPRC6A, ATP4B,
COL8A2, CDR1, COL21A1, MTHFD2P2, RPL7P29, RP3-425C14.7, RSPO2, BNIP5, ARHGAP28, SLC5A12, COL14A1, TUBA3GP, PLB1, NAP1L3, SI, AC018865.11, COL15A1, DNAJC19P4, TAS2R16, LRRC19, BMP3, RP11-112L18.1, SLC26A7, CRABP1, AC074290.1,
LRCH2, GLS, VN1R76P, MUC17, GATA6, PDZRN3, HS6ST3, LRATD1, CKS1BP5, CCNB1IP1P3, CRISPLD2, DKK2, MEST, RPS4XP12, RPL17P19, SLC7A4, EPHA6, RP11-116O11.2, PHACTR2, KLHL1, RFLNA, OR10G6, DNASE1, OLFM3, GALNT13,
SERPINE3, SPON1, PTCHD1, EIF1AXP2, CNTN5, EYA1, TRIM2, CCNG2, RPL39P25, SEMA3D, ATP4A, RP1-232L24.5, PTCH1, BMP5, KB-1247B1.1, SESN3, RP1-154J13.2, NDNF, FRZB, CTD-2302A16.2, MATN2, OGFRL1, SLITRK4, MORF4L2, PRSS35,
OPRK1, RPL31P53, SMTNL2, MTATP6P23, CARS1P2, AC011155.1, CYSLTR2, PDPN, CBLIF, RP11-379I19.2, KCNK12, KCNJ13, VPS35, CEP85L, RP11-846F4.10, PCDHB2, OR8D4, KCTD10P1, OLFML3, TFAP2B, SETD6P1, OR8S1, SOD2P1, PDE3A, BRINP3,
PALS2, PPP1CB, FAM135A, TMEM151A, COL3A1, ANGPTL7, KATNBL1, PCDHA10, IL6ST, SEMA3A, CTNNB1, CDH12, HOXD10, RP11-358L22.2, SLC30A7, CDH11, RP11-93O17.2, RP5-994D16.11, PCDH10, SLC39A10, GCG, FOXP2, ZNF66, TSPYL3, SULT1C3,
RARB, VWA2, RP11-43P5.1, RP11-820K3.2, SYT14, PLAGL2, HMGN1P14, CSRNP3, SERAC1, SLPI, RP5-859I17.3, RP11-1113C11.2, CACNA1A, THSD7B, LAMA2, CELF5, UBTFL9, RP1-154J13.3, DCUN1D3, MAGED4, ADRB1, KDR, PPIL6, FAM110D, PARD6B,
LLNLF-187D8.1, CSF2RA, PCNX2, HIGD1AP6, ZNF268, TMEM132C, AC104297.1, GUCY2C, RNASEH2B, CHGA, DCLRE1C, FBN2, OR7E148P, PCDHB1, RP11-435I10.5, GDAP2, PLAG1, RPL3, NUDT4, RP11-207F8.1, CDKL1, CYCSP35, LYPLA1P1, EFNB2, AC080125.1,
LSAMP, GALNT1, SCRG1, RP5-928E24.4, RPGRIP1, TMEM144, THEM7P, TRIML2, TRIM72, ATP8A1, CD3G, CTD-2062F14.2, TMEM98, RPS2P45, NPNT, SLC35F5, DNAJB5P1, POTEF, KIAA1210, TRO, CYP2T3P, GBP1P1, PRDM6, HOXD11, AC074375.1,
H4C16, RP11-745H7.1, HAND2, SSXP10, RP11-185O21.1, ZNF70, RP11-54I5.1, SLIT3, ZNF284, PLTP, ALG14, GPATCH2, RBMXL3, AC003002.6, LRRC37A, RP11-350G24.2, HTATSF1P1, MYO3B, GCM1, MAGED2, NEK8, FAM110B, RPS6P7, LRP2, PDP1,
MTHFD2P1, TFEC, PIGX, GPR85, CRYGEP, NXPE1, KCNA4, SDAD1P4, MYOG, FBXL17, RP11-344N17.6, RP11-346J10.3, ERHP1, RAB3D, RP11-308D16.1, BCDIN3D, FOSL2, ATP5PBP7, LMO3, KLHL15, PPM1N, RP5-1106H14.1, PAFAH1B2, DDX43P1, GRIA4,
TENM3, CD164, SPTBN2, ARID5B, BNC2, RP11-451O18.1, SACK1B, LMCD1, OCA2, GASK1B, RP5-1121H13.1, RP11-584P21.4, ZNF320, RP11-503N18.5, COLEC12, CARMIL1, RP5-862P8.3, MAPK6P4, GPR63, RP11-451G4.2, ERBIN, USF1, SCN3A, RP11-138C24.2, ZNF688

Transcription factor: EVX2 (even-skipped homeobox 2)
